Organism: Homo sapiens
Source: miEAA, miRWalk GO mature

microRNAs (19):
- hsa-let-7b-5p
- hsa-miR-1-3p
- hsa-miR-122-5p
- hsa-miR-124-3p
- hsa-miR-15a-5p
- hsa-miR-18a-3p
- hsa-miR-19b-3p
- hsa-miR-200a-3p
- hsa-miR-21-5p
- hsa-miR-26b-5p
- hsa-miR-320a-3p
- hsa-miR-324-3p
- hsa-miR-331-3p
- hsa-miR-335-5p
- hsa-miR-374b-5p
- hsa-miR-375-3p
- hsa-miR-484
- hsa-miR-630
- hsa-miR-92a-3p

microRNA set: GO0001076 rna polymerase ii transcription factor binding transcription factor activity
